# regulation of cell-matrix adhesion

Organism: Homo sapiens
Source: Harmonizome dataset GO Biological Process Annotations 2023
Set type: biological process
Association: gene-biological process associations from curated gene annotations
Measurement: association by literature curation

Any process that modulates the frequency, rate or extent of attachment of a cell to the extracellular matrix. (Gene Ontology, GO_0001952)

Genes (66):
ACER2 ACTG1 ADAM15 AJAP1 BST1 CAMSAP3 CASK CCL21 CCL25 CCR7 CD36 CD3E CDH13 CDK6 CDKN2A CIB1 CLASP1 CORO1C CSF1 CX3CL1 DAPK3 DUSP3 EFNA5 EMP2 ENC1
EPHA1 EPHA3 FUT1 FYN GPM6B GSK3B HOXA7 JAG1 JUP LDB1 LIMCH1 MACF1 MAP4K4 MINK1 MYOC NEXMIF NF1 NF2 PEAK1 PIK3CB PKHD1 PLAU PLEKHA2 PLET1 PTK2
PTK2B PTPRA RASA1 RHOA ROCK1 ROCK2 SEMA3E SFRP1 SKAP1 SLC9A1 THBS1 THY1 TLN1 TSC1 UTRN VCL

Link: http://amigo.geneontology.org/amigo/term/GO_0001952
